ZFP42 (Homo sapiens): relations recorded in curated interaction databases

ZFP42 interacts with AGO4 (BioGRID) [PMID 33961781]; EED (BioGRID) [PMID 21530438]; EEF1A2 (BioGRID) [PMID 33961781]; ESR1 (BioGRID) [PMID 23403292]; FOXA1 (BioGRID) [PMID 27926873]; LHX2 (IntAct/BioGRID) [PMID 32296183]; MEOX2 (BioGRID) [PMID 32296183]; PIAS2 (IntAct/BioGRID) [PMID 32296183]; PLEKHA4 (BioGRID) [PMID 31091453]; PRNP (BioGRID) [PMID 36543142]; RING1 (BioGRID) [PMID 21530438]; RNF2 (BioGRID) [PMID 21530438]; RNF4 (IntAct/BioGRID) [PMID 32296183]; RYBP (BioGRID) [PMID 21530438]; SUMO1 (IntAct/BioGRID) [PMID 32296183]; YAF2 (BioGRID) [PMID 21530438].